Transcription factor: AKNA (AT-hook transcription factor)
Species: Homo sapiens
Database: ChEA3 tissue library, prostate
Content: genes co-expressed with the factor in samples of this tissue

Co-expressed genes (300):
CIITA, TNS1, MYO1F, PLEKHM1P1, TRIM56, SYNE1, TRANK1, C15orf40, PER2, SLC27A1, TRAPPC12, METTL21A, HDAC4, CHST12, CFLAR, C2CD3, CACNA1C, AOPEP, TCF7, ITGAX, RREB1, SNED1, BOC, PHLDB1, SHROOM4,
ACAP1, NHSL2, ACACB, STARD9, TACC2, KMT2D, PLEKHG2, TEP1, DNHD1, PIEZO2, LENG8, HIC1, PIGL, MYO15B, TPCN2, SLC22A20P, DNAH1, LRP1, BBS5, NFASC, COL27A1, SETBP1, PCSK7, CRISPLD2, GTF2IRD2,
POLR2J3, NUTM2G, LRCH3, WTIP, FRMD4A, ACCS, RP11-192H23.4, FGD2, ELN, PPP1R12B, TTLL3, SNRNP70, BICRA, ARID1B, RILPL2, RP11-188C12.2, FOSL2, PEAK1, SPDYE16, KIAA1755, KLHL29, ACOT11, ATXN1, CARINH, DMWD,
RP11-216M21.1, SMG6, MACF1, PHYKPL, DLC1, LARGE1, RBPMS, SORBS1, DENND3, SEMA4D, MECP2, CICP14, ACSF3, MRNIP, IL10RA, PNPLA7, AKAP13, L3MBTL1, ZNF445, PTGIS, NPIPB4, ZFP36, ZNF333, GPRASP1, COL4A4,
JAK3, GTF2IRD2B, HIF3A, SVIL, EXD3, CARD8, TMEM63A, DPY19L2P2, CGNL1, EHMT1, ADGRE2, KDM4B, HELB, ZNF423, MIDEAS, CREBBP, KSR1, CSPG4P12, ZEB2, TSSC2, SYNPO2, ENOSF1, LAMA4, SZT2, DIP2C-AS1,
VPS13D, STAG3L3, UBAP1L, CRACR2A, INSR, TNRC18, MLLT6, RNF213, SLC8A1, ZNF483, SYNE3, COL6A3, NCOR2, RP11-10O17.1, MNT, PHF21B, DMD, SMG1P1, TMEM106A, ARHGEF17, NLRC5, COL14A1, ANKRD44, EVC, BNC2,
KIF13B, CRY2, GALNT16, FNBP1, SCAND2P, AP000347.2, MAGI2, GLB1L3, CLEC16A, ZNF814, CREB3L1, SMG1P7, RGS12, OPA3, VPS53, LDLRAD4, AL136097.1, LA16C-431H6.6, CD93, RP11-308D16.2, DOCK8, NUTM2D, TBC1D8, EZH1, ZZEF1,
FMNL3, HECTD4, BCAS3, SFI1, PDGFRB, DENND2B, ADCY2, RP11-452D2.2, PEX26, ELMO1, GABBR1, EP400, ARL10, ST3GAL2, ANO7, DAAM2, ITK, AC009060.1, COL15A1, LTBP3, TNRC6C, COL4A3, SIPA1L3, NR4A1, KMT2B,
ADAMTS4, VSTM4, CNKSR3, AHNAK, KLHL6, SLC35E3, SAMD4B, REV3L, GSDMB, FGFR1, SPATA31G1, FBN1, SYMPK, SLC2A3, C5AR1, HEMK1, IRAG1, KALRN, KLF2, RBMS3, CRTC3, CATSPERG, ALPK1, TAF8, LAIR1,
ZNF875, GARRE1, CDKL5, WDFY4, ATXN3, CEP68, RGPD5, ABCA8, BAZ2B, DTX2P1, FAT4, SLCO2B1, PKD1P6, SYTL4, TCAF2, WDR27, MAML2, HINFP, NPIPB5, SORBS2, RP11-252A24.2, IGSF9B, PREX2, COL16A1, SPDYE2,
KANK1, SCART1, NLRC3, SMG1P3, RP11-274B21.1, PBX1, RUNX1, GPRIN3, PSMG4, IRGQ, ZNF331, ITIH5, KCNMB1, TNRC6B, MLXIP, ZBTB16, MBD5, NCKAP5L, ZNF516, EEF2K, EFCAB12, PAPPA, MEIS1, MLYCD, KATNIP,
FAM241A, EGR3, ITGA11, SPN, ATG16L2, HLA-DQA1, PCDHGA6, AC004813.1, ECHDC2, SRRM2, MYOCD, HIVEP3, ZNF532, ARMCX4, KLRD1, ASPG, ANKS3, TNS2, ZNF655, CCDC57, SCUBE3, POLR2J2, KDM5D, ITGA1, KLC1
